GO Biological Process Annotations
Organism: Homo sapiens
Source: Harmonizome
curated annotations of genes with biological processes

canonical wnt signaling pathway involved in positive regulation of wound healing: PLPP3
  The series of molecular signals initiated by binding of a Wnt protein to a frizzled family receptor on the surface of the target cell, followed by propagation of the signal via beta-catenin, and ending with a change in transcription of target genes involved in positive regulation of wound healing. (Gene Ontology, GO_0044330)
establishment of protein localization to juxtaparanode region of axon: CNTN2
  The directed movement of a protein to the juxtaparanode region of an axon. (Gene Ontology, GO_0071206)
negative regulation of cardiac vascular smooth muscle cell differentiation: HEY2
  Any process that stops, prevents or reduces the frequency, rate or extent of cardiac vascular smooth muscle cell differentiation. (Gene Ontology, GO_2000723)
compound eye corneal lens development: ABCB5
  The process whose specific outcome is the progression of the corneal lens in the compound eye over time, from its formation to the mature structure. The corneal lens is a chitinous extracellular secretion of the four underlying cone cells and the pigment cells. (Gene Ontology, GO_0048058)
positive regulation of behavioral fear response: CRH, GJA1, MEF2C, UCN
  Any process that activates or increases the frequency, rate or extent of behavioral fear response. (Gene Ontology, GO_2000987)
production of sirna involved in rna interference: DICER1, PRKRA, TARBP2, TERT
  Cleavage of double-stranded RNA to form small interfering RNA molecules (siRNAs) of 21-23 nucleotides, in the context of RNA interference. (Gene Ontology, GO_0030422)
regulation of platelet-derived growth factor receptor-beta signaling pathway: LRP1, PTPN2
  Any process that modulates the frequency, rate or extent of platelet-derived growth factor receptor-beta signaling pathway. (Gene Ontology, GO_2000586)
regulation of cellular response to testosterone stimulus: SIRT1
  Any process that modulates the frequency, rate or extent of cellular response to testosterone stimulus. (Gene Ontology, GO_2000654)
calcium ion transport from cytosol to endoplasmic reticulum: ATP2A2
  The directed movement of calcium ion from cytosol to endoplasmic reticulum. (Gene Ontology, GO_1903515)
positive regulation by virus of viral protein levels in host cell: DDB1, HACD3, STAU1, TBC1D20
  Any process where the infecting virus increases the levels of viral proteins in a cell. (Gene Ontology, GO_0046726)
syncytiotrophoblast cell differentiation involved in labyrinthine layer development: CASP8, FZD5
  The process in which a chorionic trophoblast cell acquires specialized features of a syncytiotrophoblast of the labyrinthine layer of the placenta. (Gene Ontology, GO_0060715)
negative regulation of epithelial cell differentiation involved in kidney development: IFNG, OSR1, STAT1
  Any process that stops, prevents or reduces the frequency, rate or extent of epithelial cell differentiation involved in kidney development. (Gene Ontology, GO_2000697)
cd4-positive, cd25-positive, alpha-beta regulatory t cell lineage commitment: FOXP3
  The process in which a CD4-positive, alpha-beta T cell becomes committed to becoming a CD4-positive, CD25-positive, alpha-beta regulatory T cell. (Gene Ontology, GO_0002362)
positive regulation of prostaglandin secretion involved in immune response: MIF
  Any process that activates or increases the frequency, rate or extent of the regulated release of a prostaglandin from a cell and contributes to the immune response. (Gene Ontology, GO_0061078)
regulation of apoptotic process involved in metanephric collecting duct development: PAX2, PAX8
  Any process that modulates the frequency, rate or extent of apoptotic process involved in metanephric collecting duct development. (Gene Ontology, GO_1900214)
cell proliferation involved in heart morphogenesis: HAND2, PITX2
  The multiplication or reproduction of cells, resulting in the expansion of a cell population that contributes to the shaping of the heart. (Gene Ontology, GO_0061323)
positive regulation of histone h3-k27 methylation: ASXL2, EED, MTF2, OGT, PHF1, PHF19
  Any process that increases the rate, frequency, or extent of histone H3-K27 methylation. Histone H3-K27 methylation is the modification of histone H3 by addition of a methyl group to lysine at position 27 of the histone. (Gene Ontology, GO_0061087)
negative regulation of endodermal cell fate specification: MESP1
  Any process that restricts, stops or prevents a cell from specifying into an endoderm cell. (Gene Ontology, GO_0042664)
positive regulation of intestinal epithelial structure maintenance: SLC22A5
  Any process the increases the rate, frequency or extent of intestinal epithelial structure maintenance, a tissue homeostatic process required for the maintenance of the structure of the intestinal epithelium. (Gene Ontology, GO_0060731)
regulation of natural killer cell mediated immune response to tumor cell: CD226, CRTAM, IL12A, IL12B, PVR, NECTIN2
  Any process that modulates the frequency, rate, or extent of natural killer cell mediated immune response to a tumor cell. (Gene Ontology, GO_0002855)
regulation of natural killer cell mediated cytotoxicity directed against tumor cell target: CD226, CRTAM, IL12A, IL12B, PVR, NECTIN2
  Any process that modulates the frequency, rate, or extent of natural killer cell mediated cytotoxicity directed against tumor cell target. (Gene Ontology, GO_0002858)
cardiac neural crest cell development involved in heart development: DICER1, HAND2, HES1, JAG1
  The process aimed at the progression of a cardiac neural crest cell over time, from initial commitment of the cell to its specific fate, to the fully functional differentiated cell that contributes to the development of the heart. (Gene Ontology, GO_0061308)
establishment or maintenance of polarity of embryonic epithelium: WNT7B
  Any cellular process that results in the specification, formation or maintenance of anisotropic intracellular organization of epithelial cells in an embryo. (Gene Ontology, GO_0016332)
planar cell polarity pathway involved in ventricular septum morphogenesis: WNT5A
  The series of molecular signals initiated by binding of a Wnt protein to a receptor on the surface of the target cell where activated receptors signal via downstream effectors including C-Jun N-terminal kinase (JNK) to modulate cytoskeletal elements and control cell polarity that contributes to the shaping of the ventricular septum. (Gene Ontology, GO_0061348)
negative regulation of rubidium ion transport: CAB39, OXSR1, STK39
  Any process that stops, prevents or reduces the frequency, rate or extent of rubidium ion transport. (Gene Ontology, GO_2000681)
induction by virus of host cell-cell fusion: CD4
  The process of syncytia-forming cell-cell fusion, caused by a virus. (Gene Ontology, GO_0006948)
negative regulation of corticosteroid hormone secretion: CRY1, PTPN11
  Any process that stops, prevents or reduces the frequency, rate or extent of corticosteroid hormone secretion. (Gene Ontology, GO_2000847)
regulation of hepatocyte growth factor biosynthetic process: INHBB
  Any process that modulates the frequency, rate or extent of the chemical reactions and pathways resulting in the formation of hepatocyte growth factor. (Gene Ontology, GO_0048176)
positive regulation of cysteine-type endopeptidase activity involved in apoptotic signaling pathway: BAX, GSN, HTRA2, JAK2, SMAD3, TFAP4
  Any process that activates or increases the frequency, rate or extent of cysteine-type endopeptidase activity involved in apoptotic signaling pathway. (Gene Ontology, GO_2001269)
positive regulation of transcription by glucose: FOXA2, SRF, USF1, USF2
  Any process involving glucose that activates or increases the rate of transcription. (Gene Ontology, GO_0046016)
